RNA splicing
Xenopus tropicalis, Gene Ontology annotations

The process of removing sections of the primary RNA transcript to remove sequences not present in the mature form of the RNA and joining the remaining sections to form the mature form of the RNA.

Identifier: GO:0008380
Parent terms: is a RNA processing
Child terms with annotated genes: RNA splicing, via transesterification reactions (170); RNA splicing, via endonucleolytic cleavage and ligation (10)
Aspect: biological process
Evidence codes: IBA biological aspect of ancestor; IEA electronic annotation; ISS sequence or structural similarity

Genes annotated directly (5):
- cdk12 (cyclin-dependent kinase 12): acts upstream of or within, ISS
- magoh (mago homolog, exon junction complex subunit): acts upstream of or within, IEA | involved in, IBA
- ncbp2 (nuclear cap binding protein subunit 2): acts upstream of or within, ISS
- prmt1 (protein arginine methyltransferase 1): acts upstream of or within, ISS
- scnm1 (sodium channel modifier 1): acts upstream of or within, IEA | involved in, IBA

Genes annotated directly: acts upstream of or within, IEA (11):
- prpf18 (pre-mRNA processing factor 18)
- rnpc3 (RNA binding region (RNP1, RRM) containing 3)
- rp9 (retinitis pigmentosa 9 (autosomal dominant))
- snrnp27 (small nuclear ribonucleoprotein, U4/U6.U5 27kDa subunit)
- snrpd2 (small nuclear ribonucleoprotein D2 polypeptide)
- srsf1 (serine/arginine-rich splicing factor 1)
- srsf10 (serine/arginine-rich splicing factor 10)
- srsf11 (serine/arginine-rich splicing factor 11)
- syf2 (SYF2 pre-mRNA splicing factor)
- tardbp (TAR DNA binding protein)
- u2af2 (U2 small nuclear RNA auxiliary factor 2)

Genes annotated directly: involved in, IBA (5):
rbm8a, acin1, wbp4, wbp11, smu1

Further genes annotated to more specific terms (171):
hnrnpa3, snrpd1, celf4, tsen34, dnajc17, ppie, bud31, bud13, sf3b3, sf1, snrnp70, puf60, ddx41, coil, snrpb, prpf39.2, zrsr2, snrnp25, hnrnpa0, dhx8, ddx23, plrg1, lsm8, celf2, mettl14,
scaf11, srpk2, cwc15, wdr83, usp39, prpf38a, sf3a3, prpf8, casc3, gemin4, gemin5, aqr, ilf3, znf608, dhx40, LOC100144966, clns1a, ythdc1, sf3b2, mfap1, snrpd3, crnkl1, prpf39, dhx38, sfswap,
hnrnpa2b1, LOC100498473, prpf31, pqbp1, hnrnpu, isy1, rtcb, sf3b6, hnrnpul1, rbmx, prpf19, dbr1, cdc5l, lsm3, snrpb2, sf3a2, gemin7, nova1, clp1, snu13, snrpc, snrpa1, snrnp35, cirbp, txnl4b,
luc7l, cactin, sde2, rtraf, slu7, prpf3, txnl4a, aar2, cwf19l1, gemin8, rbm17, lsm6, gemin6, rbm22, cwc25, cfap410, ddx46, prp4k, prmt7, u2af1, sf3b1, celf5, sf3a1, luc7l3, snw1,
snrnp200, snrnp40, ddx39a, lsm4, htatsf1, rsrc1, sf3b4, eftud2, lsm2, tsen54, ppil1, ddx5, rbmx2, ddx17, luc7l2, tsen15, cwc22, snrpe, snrpf, hnrnpa1, cwf19l2, snrpa, rnf113a, lsm5, tsen2,
srpk1, gcfc2, gpkow, zcrb1, dhx16, tfip11, yju2b, lsm7, ubl5, trpt1, paxbp1, zmat2, ik, gemin2, ddx1, bcas2, sfpq, c8h9orf78, XB5772073, snrpg, sf3b5, celf3, prpf6, ddx39b, LOC101733192,
tra2a, tra2b, prpf40b, prpf4, sart1, eif4a3, xab2, srpk3, rbm5, zbtb8os, ddx20, prpf40a, prpf38b, hnrnpul2, khdc4, nova2, celf1, phf5a, strap, yju2, cdc40
